# PMC10130049-41419 2023 5769 MOESM8 ESM.xlsx-Sheet1-siYT Up

Organism: Homo sapiens
Source: Enrichr library Rummagene signatures
Set type: gene sets mined from supplementary tables of open-access papers
Resource: https://rummagene.com/

Labelled up (456):
ARMC12, VWA2, LYPD3, FIBCD1, CXXC5, PCDHB10, TMPRSS2, PRSS3P2, CD24, CCNG2, SOD3, SETBP1, TEF, PLXDC1, KLF9, PIK3C2B, SERPIND1, KRT86, LGALS9C, TNIK, FAXDC2, EPPK1, TNC, STAG3, HR,
PLIN4, LCA5, RAB31, GALNT12, C1QTNF6, NOL4L, FBXO32, HECW1, ITGA1, EREG, TRPV2, RAPGEF4, RCAN2, PCDHB9, BHLHE40, CARD6, FRK, LBH, VPS37D, CAMK2A, CACNG7, RASSF10, ALDH3A1, TNFSF15, JUP,
SHC3, TRANK1, EGLN3, IQGAP2, TNFRSF10A, GPER1, TM7SF2, PCDHGC5, GBP3, YPEL3, ARRDC3, APOBEC3G, NDP, SSPN, CPEB2, TENT5C, PCDHB14, PCDHGA2, TNFRSF10D, PHYHIP, CCDC88B, MAML3, EPHB6, ODAD1, AHRR,
SBK3, PROM2, ST8SIA4, PPARGC1A, DNAH11, VWA5A, TFF2, TIMP4, ABCC3, DHRS3, CASTOR1, FSCN2, CA9, MLXIPL, HES2, MDFI, CXXC4, VWA1, SLC2A10, CFB, PIK3IP1, INSYN2A, ST6GALNAC2, MXD4, FOXQ1,
BUB1B-PAK6, SLC47A2, CADM1, SLC45A1, PIP5KL1, SOX4, STC1, REEP2, PCDH18, LONRF2, ALDOC, COL9A3, ABCC6, APOBEC3D, FPR1, PROX1, IL22RA1, CYP39A1, KRT15, KLHL4, OAS2, ITGB8, CYP1B1, SAMD9L, AREG,
TP53INP1, ADCK1, GPR55, ANGPTL2, MUC1, PCDHB11, AKR1B10, CCR1, GPC5, LCTL, LGALS12, SERPINF2, MYO1F, ZCCHC24, TNFRSF10C, PPFIA4, ARHGAP28, WNT7B, LIPG, INHA, SLC6A9, P2RY6, PODNL1, AIM2, LTBP3,
ANXA9, ASB2, SLC37A2, GOLGA7B, EDNRA, PCDHGB6, PSD4, CAPN11, SPOCK3, ARHGEF37, VEGFA, ADGRF4, IL18R1, RGS14, SPTB, B4GALNT3, ADAM8, MYH15, SYT2, ATP8A1, RCOR2, PTPN22, SERPINA1, TNFSF13B, TUBA1A,
PI16, SLCO4A1, FMO4, RAB3D, SERPINA5, SESN3, MR1, RNF128, SEPTIN4, ALDH1A3, VASH1, SHH, GIPR, CLIC3, TFF1, CRLF2, GPR153, ESPN, ZG16B, TOGARAM2, VSTM2L, HLA-DMB, RASD1, AKR1B15, GPR68,
PSAPL1, PPIL6, KCNN4, HPGD, AQP1, TMEM163, VCAM1, SNED1, CSF1R, DNAH1, WFDC3, MX2, KIAA1217, TRPV4, PDGFRB, GAL3ST4, NDRG1, HMCN1, ISG20, GASK1B, PCDHB13, FOXO4, GPRC5C, MYO15B, CTHRC1,
LRRC75B, DNAAF11, RASSF2, APOBEC3H, SYT11, BTBD8, NCOR2, HBP1, CREG2, TGM5, PRSS2, CDC42BPG, PCDHB8, HLA-DRA, ORAI3, NRG2, THBS2, SOCS1, NECTIN1, VAT1L, MB, SCNN1A, NEBL, WNT9A, SHROOM2,
TET1, NAV1, CD14, KLHDC9, CRTAM, SH3TC1, SNCG, PCDHGA4, FBXO2, EDA, PDK4, PCDHB12, TRIM29, ADRA1B, FBXL20, RASD2, TSC22D1, LGALS9, MMP11, PRSS3, ZMIZ1, EEIG1, RBM47, CACNA2D4, LIPH,
CYTH4, PBXIP1, TNS4, B3GNT3, RIPK4, CMKLR1, LRP1, SMIM14, PRICKLE2, CLU, B3GALT4, SYT12, CTSO, MINDY1, CX3CL1, OLFML2A, OTUB2, TNFSF10, ZNF385A, RIMKLA, TMEM8B, CA11, PIGZ, CNFN, PFKFB4,
ACOT1, SPON2, PLEKHB1, APOL1, DYRK1B, MAST4, ADAMTS7, IRF2BPL, RAB37, GARIN1A, PNRC1, BCL3, PTK2B, PLXNA4, UBA7, MX1, TTLL1, PECAM1, ADGRL3, EHD3, SPDEF, NHSL2, TNFRSF9, ST6GAL1, LHPP,
SPINK4, CALHM3, HOXA13, P2RX6, MAPK8IP2, SLFN5, C1RL, CDK5R2, PCDHB7, ZNF608, NIM1K, LAPTM5, TLR6, DDIT4, TBXAS1, APOL2, SLITRK6, BAIAP2L2, RNF122, FOLR1, DENND6B, CLDN2, TSPAN15, TNXA, FANK1,
GABARAPL1, IL4I1, TNXB, CNIH3, FCGBP, HLA-DMA, KLHL3, LFNG, PRSS1, AMPD3, RTL9, P3H4, SPAG4, PRLR, EGR2, APOBEC3F, ATXN1, PTGFRN, KNDC1, CFP, SLC2A12, ST3GAL5, ARSI, STON2, LNX1,
DPYSL3, AHNAK2, SUFU, PAPPA, VSIG1, CA12, ANXA10, ATP9A, TMEM229B, FAM43A, SSTR2, GABARAPL3, HLA-DOA, SPOCK1, PTPRH, ITGA10, IQSEC2, APOBEC3B, ADAMTSL2, CD96, SORL1, MALL, COL6A3, CALHM2, ITGA2,
TNFRSF10B, SCN1B, GFPT2, NBEA, TRIB2, LTBP1, TCN2, PDE4B, PAK6, MMP9, RASSF4, COL15A1, EPOR, SLC44A5, GJB2, ACOT2, MEF2C, LMF1, GSN, FSIP2, IER5L, SECTM1, EBI3, RAB7B, GBP2,
CSF3, PTPRU, BMF, IRX5, DEPP1, HAS3, KLHL24, ZNF365, SLC47A1, MANSC1, HID1, TMCC3, MARCKSL1, TFF3, DDR1, GBP1, PPP4R4, ZNF467, TRIL, ADAMTS14, SHISA4, ETV1, MAOB, ZFHX2, SLC67A1,
NDST3, EFNB3, NAALADL2, IFI44L, BAIAP3, LGALS9B

Study: PMC10130049
